# Zfp369 (zinc finger protein 369)

Organism: Mus musculus
Source: DoRothEA
Confidence scale: A (highest, curated) to E (lowest, predicted from motifs or co-expression)

Confidence C, negative mode of regulation (13):
- Cacna1d (calcium channel, voltage-dependent, L type, alpha 1D subunit)
- Nat1 (N-acetyl transferase 1)
- Nat2 (N-acetyltransferase 2 (arylamine N-acetyltransferase))
- Nat3 (N-acetyltransferase 3)
- Slc25a37 (solute carrier family 25, member 37)
- Tjp2 (tight junction protein 2)
- Tnfaip8 (tumor necrosis factor, alpha-induced protein 8)
- Zfp12 (zinc finger protein 12)
- Zfp263 (zinc finger protein 263)
- Zfp317 (zinc finger protein 317)
- Zfp397 (zinc finger protein 397)
- Zfp560 (zinc finger protein 560)
- Zscan18 (zinc finger and SCAN domain containing 18)
